# follicle cell of antral follicle

Organism: Mus musculus
Source: Alliance of Genome Resources curated wild-type expression
Aspect: anatomical structure

Genes expressed here (18):
- Amh (anti-Mullerian hormone): (TS28, immunohistochemistry) PMID:23769843; (TS28, RNA in situ) PMID:1782869
- Bbs7 (Bardet-Biedl syndrome 7): (TS28, RNA in situ) PMID:19539053
- Npm3 (nucleoplasmin 3): (TS28, RNA in situ) PMID:12714744
- Tbp (TATA box binding protein): (TS28, immunohistochemistry) PMID:17641088
- Camta1 (calmodulin binding transcription activator 1): (TS28, RNA in situ) PMID:19539053
- Slc19a1 (solute carrier family 19 (folate transporter), member 1): (TS28, immunohistochemistry) PMID:27122634
- Casp3 (caspase 3): (TS28, immunohistochemistry) PMID:23769843
- Unc5c (unc-5 netrin receptor C): (TS28, RNA in situ) PMID:19539053
- Folr1 (folate receptor alpha): (TS28, immunohistochemistry) PMID:27122634
- Rab23 (RAB23, member RAS oncogene family): (TS28, RNA in situ) PMID:19539053
- Lbx2 (ladybird homeobox 2): (TS28, RNA in situ) PMID:20820887
- Ihh (Indian hedgehog): (TS28, knock-in reporter) PMID:35765931
- Elavl2 (ELAV like RNA binding protein 2): (TS28, RNA in situ) PMID:19539053
- Zfp69 (zinc finger protein 69): (TS28, RNA in situ) PMID:19539053
- Amfr (autocrine motility factor receptor): (TS28, RNA in situ) PMID:19539053
- Pdcd10 (programmed cell death 10): (TS28, immunohistochemistry) PMID:26386873
- Lrrc17 (leucine rich repeat containing 17): (TS28, RNA in situ) PMID:19539053
- B4galt2 (UDP-Gal:betaGlcNAc beta 1,4- galactosyltransferase, polypeptide 2): (TS28, RNA in situ) PMID:19539053

Identifier: EMAPA:36671
Parent terms: is a ovary follicle cell; part of ovary antral follicle
